KRT82 (Homo sapiens): relations recorded in curated interaction databases

KRT82 interacts with ATG12 (IntAct) [PMID 17353931]; COL8A1 (IntAct/BioGRID) [PMID 32296183]; DDX24 (BioGRID) [PMID 35864588]; DLG3 (IntAct/BioGRID) [PMID 17353931]; DNPEP (IntAct/BioGRID) [PMID 17353931]; ELF3 (IntAct/BioGRID) [PMID 17353931]; EPPK1 (BioGRID) [PMID 33961781]; EPS15 (BioGRID) [PMID 19380743]; FHIP1A (IntAct) [PMID 34882091]; FHIP2B (IntAct) [PMID 34882091]; GABARAPL1 (IntAct) [PMID 20562859]; GABARAPL2 (IntAct) [PMID 20562859]; GAN (BioGRID) [PMID 26460568]; GRB2 (BioGRID) [PMID 19380743]; HGS (IntAct/BioGRID) [PMID 32296183]; HOXA1 (IntAct/BioGRID) [PMID 32296183]; KRT15 (IntAct/BioGRID) [PMID 32296183]; KRT16 (BioGRID) [PMID 26344197]; KRT27 (IntAct/BioGRID) [PMID 32296183]; KRT31 (IntAct/BioGRID) [PMID 32296183]; KRT33B (IntAct/BioGRID) [PMID 32296183]; KRT34 (IntAct/BioGRID) [PMID 32296183]; KRT35 (IntAct/BioGRID) [PMID 32296183]; KRT40 (IntAct/BioGRID) [PMID 32296183]; LYAR (IntAct/BioGRID) [PMID 17353931].
KRT82 interacts with NLRP7 (BioGRID) [PMID 33838681]; OBSL1 (BioGRID) [PMID 24711643]; PLEKHB2 (IntAct/BioGRID) [PMID 17353931]; PLSCR4 (IntAct/BioGRID) [PMID 32296183]; RAB24 (IntAct) [PMID 20562859]; RC3H2 (BioGRID) [PMID 30209976]; RNF40 (BioGRID) [PMID 33961781]; SGF29 (BioGRID) [PMID 33961781]; TWF2 (IntAct/BioGRID) [PMID 17353931]; VAC14 (IntAct/BioGRID) [PMID 32296183]; WTAP (IntAct/BioGRID) [PMID 29507755]; YWHAG (IntAct) [PMID 17353931].
KRT82 is in a complex with KRT80 (IntAct) [PMID 14681455, 26181054].